# Mouse Motor Cortex-cluster-smooth Muscle Cell

Organism: Mus musculus
Source: Enrichr library Azimuth 2023
Set type: marker genes of a cell type
Resource: https://azimuth.hubmapconsortium.org/

Genes (9):
Crip1, Ephx3, Gm6249, Map3k7cl, Myh11, Or51e1, Pdlim3, Tagln, Tbx2
